# Splat_338, allen brain

Organism: Homo sapiens
Source: Human Reference Atlas ASCT+B tables
Organ: allen brain
References: Siletti, Kimberly et al. 2022. "Transcriptomic diversity of cell types across the adult human brain." bioRxiv. https://doi.org/10.1101/2022.10.12.511898; https://doi.org/10.1101/2022.10.12.511898

Gene markers (3):
FSHR, HOXD3, RP11-354K4.2

Located in: medulla oblongata
